GO term: positive regulation of granulocyte chemotaxis
Species: Mus musculus
Database: Gene Ontology annotations
Description: Any process that increases the rate, frequency or extent of granulocyte chemotaxis. Granulocyte chemotaxis is the movement of a granulocyte in response to an external stimulus.
Identifier: GO:0071624
Parent terms: is a positive regulation of leukocyte chemotaxis; is a regulation of granulocyte chemotaxis
Regulates: positively regulates granulocyte chemotaxis
Child terms with annotated genes: positive regulation of neutrophil chemotaxis (31); positive regulation of eosinophil chemotaxis (2)
Aspect: biological process
Evidence codes: IBA biological aspect of ancestor; IEA electronic annotation; ISO sequence orthology

Genes annotated directly (2):
- Ppbp (pro-platelet basic protein): involved in, ISO
- S100a14 (S100 calcium binding protein A14): involved in, IBA; IEA; ISO

Further genes annotated to more specific terms (32):
- Rac2 (Rac family small GTPase 2)
- Ccl19 (C-C motif chemokine ligand 19)
- C5ar1 (complement component 5a receptor 1)
- Mdk (midkine)
- Dysf (dysferlin)
- Il1b (interleukin 1 beta)
- Ednra (endothelin receptor type A)
- Rac1 (Rac family small GTPase 1)
- Ripor2 (RHO family interacting cell polarization regulator 2)
- Tirap (toll-interleukin 1 receptor (TIR) domain-containing adaptor protein)
- Il23a (interleukin 23, alpha subunit p19)
- Dnm1l (dynamin 1-like)
- Camk1d (calcium/calmodulin-dependent protein kinase ID)
- Il4 (interleukin 4)
- Cd74 (CD74 antigen (invariant polypeptide of major histocompatibility complex, class II antigen-associated))
- Ccr7 (C-C motif chemokine receptor 7)
- Cxcr2 (C-X-C motif chemokine receptor 2)
- Edn1 (endothelin 1)
- Dapk2 (death-associated protein kinase 2)
- Myo1f (myosin IF)
- Perp (PERP, TP53 apoptosis effector)
- C1qbp (complement component 1, q subcomponent binding protein)
- Ccl21a (C-C motif chemokine ligand 21 (serine))
- Mcu (mitochondrial calcium uniporter)
- Ccl21b (C-C motif chemokine ligand 21B (leucine))
- Mospd2 (motile sperm domain containing 2)
- Thbs4 (thrombospondin 4)
- Lbp (lipopolysaccharide binding protein)
- C3ar1 (complement component 3a receptor 1)
- Xcl1 (chemokine (C motif) ligand 1)
- Sell (selectin, lymphocyte)
- Nckap1l (NCK associated protein 1 like)
